# Macular Dystrophy

Organism: Homo sapiens
Source: Enrichr library GeDiPNet 2023
Set type: genes associated with a disease
Resource: http://gedipnet.bicnirrh.res.in/

Genes (25):
- EFEMP1 (EGF-like fibulin extracellular matrix protein 1)
- COL18A1 (collagen type XVIII alpha 1 chain)
- EYS (EGF-like photoreceptor maintenance factor)
- IMPG2 (interphotoreceptor matrix proteoglycan 2)
- CRX (cone-rod homeobox)
- ATF6 (activating transcription factor 6)
- NIPAL1 (NIPA like domain containing 1)
- BEST1 (bestrophin 1)
- PROM1 (prominin 1)
- PRPH2 (peripherin 2)
- CDH3 (cadherin 3)
- CERKL (CERK like autophagy regulator)
- GUCA1A (guanylate cyclase activator 1A)
- SLC19A1 (solute carrier family 19 member 1)
- CNGA1 (cyclic nucleotide gated channel subunit alpha 1)
- RAB28 (RAB28, member RAS oncogene family)
- CNGB3 (cyclic nucleotide gated channel subunit beta 3)
- RP2 (RP2 activator of ARL3 GTPase)
- RPGR (retinitis pigmentosa GTPase regulator)
- CEP290 (centrosomal protein 290)
- ABCA4 (ATP binding cassette subfamily A member 4)
- CRB1 (crumbs cell polarity complex component 1)
- PCARE (photoreceptor cilium actin regulator)
- IMPG1 (interphotoreceptor matrix proteoglycan 1)
- USH2A (usherin)
